MP_AMYLOID_BETA_DEPOSITS
Mus musculus, MSigDB 2026.2.Mm, Mammalian Phenotype Ontology

formation of self-assembled aggregates of the cleaved App Abeta protein fragment; often seen in neurodegenerative disorders such as Alzheimer's disease

Exact source: MP:0003329

Members (16):
- Apoe (apolipoprotein E)
- App (amyloid beta precursor protein)
- Cav1 (caveolin 1, caveolae protein)
- Cfh (complement component factor h)
- Csf1 (colony stimulating factor 1 (macrophage))
- Flot1 (flotillin 1)
- Ide (insulin degrading enzyme)
- Ldlr (low density lipoprotein receptor)
- Nr1h2 (nuclear receptor subfamily 1, group H, member 2)
- Pin1 (peptidyl-prolyl cis/trans isomerase, NIMA-interacting 1)
- Pitrm1 (pitrilysin metallepetidase 1)
- Psap (prosaposin)
- Sorcs1 (sortilin-related VPS10 domain containing receptor 1)
- Sorl1 (sortilin-related receptor, LDLR class A repeats-containing)
- Trib2 (tribbles pseudokinase 2)
- Zbtb20 (zinc finger and BTB domain containing 20)
